Organism: Bos taurus
Source: Gene Ontology annotations
Aspect: biological process
Evidence codes: IBA biological aspect of ancestor; IEA electronic annotation; ISS sequence or structural similarity

Genes annotated directly (3):
- FERMT3 (FERM domain containing kindlin 3): involved in, ISS; IBA
- ICAM1 (intercellular adhesion molecule 1): involved in, IBA; IEA
- ICAM3 (intercellular adhesion molecule 3): involved in, IBA; IEA

Genes annotated directly: involved in, IEA (12):
TNIP1, APOA4, SELE, SELP, MSN, F11R, ITGAL, ITGA4, SYK, CCL5, UMOD, PECAM1

Genes annotated directly: involved in, IBA (5):
A0A3Q1MIH3 CD177 ITGB2 OLR1 TCAM1

Further genes annotated to more specific terms (15):
- ADD2 (adducin 2)
- BMP7 (bone morphogenetic protein 7)
- CD44 (CD44 molecule)
- CX3CR1 (C-X3-C motif chemokine receptor 1)
- GCNT1 (glucosaminyl (N-acetyl) transferase 1)
- IL1B (interleukin 1 beta)
- ITGAM (integrin subunit alpha M)
- ITGB7 (integrin subunit beta 7)
- JAM2 (junctional adhesion molecule 2)
- PODXL2 (podocalyxin like 2)
- S100A8 (S100 calcium binding protein A8)
- S100A9 (S100 calcium binding protein A9)
- SELL (selectin L)
- SEMA4D (semaphorin 4D)
- STK10 (serine/threonine kinase 10)

GO term: leukocyte cell-cell adhesion
The attachment of a leukocyte to another cell via adhesion molecules.
Identifier: GO:0007159
Synonyms: leukocyte adhesion; leukocyte cell adhesion
Parent terms: is a cell-cell adhesion
Child terms with annotated genes: leukocyte adhesion to vascular endothelial cell (11); leukocyte aggregation (8)
